Organism: Homo sapiens
Source: Harmonizome dataset PFOCR Pathway Figure Associations 2023
Set type: pathway

Genes (10):
- COA5 (cytochrome c oxidase assembly factor 5)
- COA7 (cytochrome c oxidase assembly factor 7)
- COQ10A (coenzyme Q10A)
- COQ10B (coenzyme Q10B)
- COQ2 (coenzyme Q2, polyprenyltransferase)
- COQ3 (coenzyme Q3, methyltransferase)
- COQ6 (coenzyme Q6, monooxygenase)
- COQ9 (coenzyme Q9)
- PDSS1 (decaprenyl diphosphate synthase subunit 1)
- PDSS2 (decaprenyl diphosphate synthase subunit 2)

Gene set: PMC2681001__F1
Biosynthetic Pathway of Coenzyme Q10 (Pathway Figure Optical Character Recognition, )
Study: PMC2681001
Link: https://pfocr.wikipathways.org/figures/PMC2681001__F1.html
